Organism: Sus scrofa
Source: Gene Ontology annotations
Aspect: biological process
Evidence codes: IEA electronic annotation

Genes annotated directly (1):
- VSTM2A (V-set and transmembrane domain containing 2A): involved in, IEA

GO term: positive regulation of white fat cell proliferation
Any process that activates or increases the rate or extent of white fat cell proliferation.
Identifier: GO:0070352
Synonyms: positive regulation of white adipocyte proliferation; positive regulation of white adipose cell proliferation; up regulation of white fat cell proliferation; up-regulation of white fat cell proliferation; upregulation of white fat cell proliferation
Parent terms: is a positive regulation of fat cell proliferation; is a regulation of white fat cell proliferation
Regulates: positively regulates white fat cell proliferation
